spermidine transport
Saccharomyces cerevisiae S288C, Gene Ontology annotations

The directed movement of spermidine, N-(3-aminopropyl)-1,4-diaminobutane, a polyamine formed by the transfer of a propylamine group from decarboxylated S-adenosylmethionine to putrescine, into, out of or within a cell, or between cells, by means of some agent such as a transporter or pore.

Identifier: GO:0015848
Parent terms: is a polyamine transport
Child terms with annotated genes: spermidine transmembrane transport (4)
Aspect: biological process
Evidence codes: IBA biological aspect of ancestor; IDA direct assay; IMP mutant phenotype

Genes annotated directly (5):
- TPO1 (polyamine transporter TPO1): involved in, IMP PMID:11171066; IDA PMID:15637075; IMP PMID:15637075; IMP PMID:9920864
- TPO4 (Tpo4p): involved in, IMP PMID:11171066; IBA
- SAM3 (bifunctional polyamine/amino acid permease SAM3): involved in, IDA PMID:17218313; IMP PMID:17218313
- DUR3 (Dur3p): involved in, IDA PMID:17218313; IMP PMID:17218313; IBA
- PTK2 (protein kinase PTK2): involved in, IMP PMID:9154797
